Organism: Homo sapiens
Source: Enrichr library Virus-Host PPI P-HIPSTer 2020
Set type: human proteins that interact, or are predicted to interact, with a virus or viral protein
Resource: http://phipster.org/

Genes (40):
- ADAMTSL1 (ADAMTS like 1)
- ARHGEF4 (Rho guanine nucleotide exchange factor 4)
- ATM (ATM serine/threonine kinase)
- AXL (AXL receptor tyrosine kinase)
- B2M (beta-2-microglobulin)
- BTLA (B and T lymphocyte associated)
- CD40LG (CD40 ligand)
- CD8A (CD8 subunit alpha)
- CNTN5 (contactin 5)
- DSCAML1 (DS cell adhesion molecule like 1)
- FASLG (Fas ligand)
- FGFR1 (fibroblast growth factor receptor 1)
- FLT1 (fms related receptor tyrosine kinase 1)
- FN1 (fibronectin 1)
- GRB2 (growth factor receptor bound protein 2)
- ICOS (inducible T cell costimulator)
- KIR2DL3 (killer cell immunoglobulin like receptor, two Ig domains and long cytoplasmic tail 3)
- KIR3DS1 (killer cell immunoglobulin like receptor, three Ig domains and short cytoplasmic tail 1)
- LILRB1 (leukocyte immunoglobulin like receptor B1)
- LILRB2 (leukocyte immunoglobulin like receptor B2)
- LINGO1 (leucine rich repeat and Ig domain containing 1)
- LTA (lymphotoxin alpha)
- NCR2 (natural cytotoxicity triggering receptor 2)
- NFASC (neurofascin)
- NGFR (nerve growth factor receptor)
- PDGFRA (platelet derived growth factor receptor alpha)
- PDGFRB (platelet derived growth factor receptor beta)
- SQSTM1 (sequestosome 1)
- SRC (SRC proto-oncogene, non-receptor tyrosine kinase)
- STAT1 (signal transducer and activator of transcription 1)
- STAT3 (signal transducer and activator of transcription 3)
- TNF (tumor necrosis factor)
- TNFRSF11A (TNF receptor superfamily member 11a)
- TNFRSF1A (TNF receptor superfamily member 1A)
- TNFSF10 (TNF superfamily member 10)
- TNFSF11 (TNF superfamily member 11)
- TNFSF14 (TNF superfamily member 14)
- TRA (T cell receptor alpha locus)
- TTN (titin)
- VCAM1 (vascular cell adhesion molecule 1)

Gene list: Cercopithecine betaherpesvirus 5 membrane glycoprotein UL144 (gene: UL144)
